GTEx eQTL 2025
Organism: Homo sapiens
Source: Harmonizome
Significance values for all gene-SNP pairs testing likelihood that SNP affects gene expression

chr1_54569596_T_C_b38: ACOT11
  SNP on Chromosome 1 (Genotype Tissue Expression, rs300279)
chr2_102730635_C_T_b38: SLC67A2
  SNP on Chromosome 2 (Genotype Tissue Expression, rs2732823)
chr1_77094531_C_T_b38: PIGK
  SNP on Chromosome 1 (Genotype Tissue Expression, rs2069224)
chr5_81985545_ACT_A_b38: ATG10
  SNP on Chromosome 5 (Genotype Tissue Expression, rs145230108)
chr6_30856674_T_TC_b38: VARS2
  SNP on Chromosome 6 (Genotype Tissue Expression)
chr5_263398_T_C_b38: SDHA
  SNP on Chromosome 5 (Genotype Tissue Expression, rs7714335)
chr11_63663345_T_C_b38: ATL3
  SNP on Chromosome 11 (Genotype Tissue Expression, rs7949447)
chr1_28014718_ACT_A_b38: EYA3
  SNP on Chromosome 1 (Genotype Tissue Expression, rs57378639)
chr2_20212925_T_C_b38: SDC1
  SNP on Chromosome 2 (Genotype Tissue Expression, rs3771240)
chr2_233328067_T_C_b38: RNF7
  SNP on Chromosome 2 (Genotype Tissue Expression, rs6728032)
chr2_56534671_C_G_b38: CCDC85A
  SNP on Chromosome 2 (Genotype Tissue Expression, rs4672129)
chrX_100723331_G_A_b38: SYTL4
  SNP on Chromosome X (Genotype Tissue Expression, rs2858175)
chr6_34734912_C_G_b38: BLTP3A
  SNP on Chromosome 6 (Genotype Tissue Expression, rs2814957)
chr2_85705880_C_T_b38: ATOH8
  SNP on Chromosome 2 (Genotype Tissue Expression, rs12151742)
chr16_34170_C_T_b38: SNRNP25
  SNP on Chromosome 16 (Genotype Tissue Expression, rs2562132)
chr7_979332_G_C_b38: CYP2W1
  SNP on Chromosome 7 (Genotype Tissue Expression, rs10259248)
chr2_65065628_G_T_b38: CRTAC1
  SNP on Chromosome 2 (Genotype Tissue Expression, rs2080385)
chr5_466010_T_G_b38: SLC9A3
  SNP on Chromosome 5 (Genotype Tissue Expression, rs9313086)
chr7_73743151_C_A_b38: ABHD11
  SNP on Chromosome 7 (Genotype Tissue Expression, rs10278588)
chr5_6723399_C_CAT_b38: TENT4A
  SNP on Chromosome 5 (Genotype Tissue Expression, rs10649547)
chr13_114236830_G_A_b38: CDC16
  SNP on Chromosome 13 (Genotype Tissue Expression, rs8002514)
chr1_205251853_G_C_b38: TMCC2
  SNP on Chromosome 1 (Genotype Tissue Expression, rs12405411)
chr2_97113750_GC_G_b38: ACTR1B
  SNP on Chromosome 2 (Genotype Tissue Expression, rs141447363)
chr4_960487_T_C_b38: DGKQ
  SNP on Chromosome 4 (Genotype Tissue Expression, rs3733346)
chr17_218895_G_C_b38: RPH3AL
  SNP on Chromosome 17 (Genotype Tissue Expression, rs12941133)
chr7_76961852_C_T_b38: SPDYE17
  SNP on Chromosome 7 (Genotype Tissue Expression, rs62473684)
chr12_57779146_C_T_b38: TSFM
  SNP on Chromosome 12 (Genotype Tissue Expression, rs10877019)
chr2_9284523_C_T_b38: ASAP2
  SNP on Chromosome 2 (Genotype Tissue Expression, rs12471083)
chr2_28838245_G_A_b38: TRMT61B
  SNP on Chromosome 2 (Genotype Tissue Expression, rs10166861)
chr5_437216_TC_T_b38: EXOC3
  SNP on Chromosome 5 (Genotype Tissue Expression, rs148932510)
